# nuclear chromatin (GO:0000790)

Organism: Caenorhabditis elegans
Source: WormEnrichr library GO Cellular Component GeneRIF Predicted zscore
Set type: genes predicted for the term from their co-expression with genes already linked to it

Genes (200):
dog-1, zyg-9, evl-14, trcs-2, ergo-1, Y42H9AR.4, dsh-2, him-1, lin-35, drsh-1, chdp-1, bub-3, rif-1.1, hat-1, bltp-2, panl-3, unc-71, rha-1, hcp-4, rnr-1, hcp-6, efl-1, icp-1, pole-1, set-21,
sur-2, npp-10, pabp-2, F40F8.11, swsn-6, gfl-1, swsn-7, pola-1, aspm-1, orc-4, knl-2, crn-1, set-2, ani-1, mes-4, spdl-1, tres-1, let-418, smgl-2, nfi-1, C49F5.6, npp-3, attf-2, tam-1, lin-53,
ced-4, cfim-2, pcmd-1, pig-1, inx-3, ced-9, wee-1.3, ifet-1, hcf-1, sftb-1, athp-2, pold-1, dpl-1, cdl-1, cec-5, capg-1, kle-2, smc-3, ska-1, pqe-1, mel-28, brf-1, spt-16, rae-1, ctf-4,
zen-4, ubr-5, gon-4, npp-21, mre-11, lin-65, plk-1, pqn-59, rpb-3, ints-7, hsr-9, ppm-1.D, smc-4, tlk-1, emb-5, nasp-2, hrpf-2, rsa-2, citk-2, scc-1, C35E7.5, fcd-2, npp-6, smrd-1, hira-1,
spr-5, scc-3, lin-54, T19H12.2, clsp-1, adr-1, smc-6, tba-1, div-1, citk-1, spt-5, pcn-1, dnsn-1, mcd-1, sdc-1, snpc-4, jhdm-1, tim-1, npp-8, dscc-1, ccep-97, lsd-1, htz-1, knl-1, penr-1,
sgo-1, pri-1, isw-1, phf-10, F10E9.3, skp-1, gei-6, wdr-5.1, npp-5, apr-1, top-2, Y119C1A.1, athp-1, cdk-1, mbtr-1, swsn-9, mis-12, ddx-17, gsox-1, rfc-3, mcm-10, ulp-2, lin-13, ssup-72, brc-1,
cyk-4, act-2, sin-3, orc-1, ccr-4, sas-1, Y77E11A.7, C01G6.3, swsn-4, rcor-1, rgr-1, bmk-1, nrd-1, mig-14, syf-3, cdc-5L, apc-1, dpy-28, fzy-1, klp-19, lex-1, F12F6.1, xpo-1, hcp-1, hel-1,
mcm-4, sumv-1, swsn-2.2, srgp-1, mcm-3, C50B6.3, mcm-7, cya-1, mcm-2, cfp-1, F54D5.5, Y48G1C.8, nefr-1, unc-40, C50F2.2, unc-59, zyg-12, mrg-1, prp-8, capg-2, ndc-80, glp-1, sup-17, pbrm-1, T07F8.4
